Phenotype: viable vegetative cell population (part 15 of 16)
Species: Schizosaccharomyces pombe
Database: PomBase single-locus phenotype annotations
Description: A cell population phenotype in which cells in the population are viable in the vegetative growth phase of the life cycle.
Identifier: FYPO:0002060
Synonyms: viable cell population during vegetative growth
Parent terms: is a viable cell population
Child terms with annotated genes: slow vegetative cell population growth (453); decreased vegetative cell population growth (2666); normal vegetative cell population growth (1243); normal vegetative cell population growth rate (105)
Further genes annotated only to more specific terms: 364

Genes whose perturbation gives this phenotype, continued:
- sst6: sst6delta (deletion, microscopy) PMID:20473289; sst6delta (deletion, microscopy) PMID:23697806
- nte1: nte1delta (deletion, microscopy) PMID:20473289; nte1delta (deletion, microscopy) PMID:23697806
- leu5 (coenzyme A transporter): leu5delta (deletion, microscopy) PMID:20473289; leu5delta (deletion, microscopy) PMID:23697806
- SPOM_SPCC794.03: SPCC794.03delta (deletion, microscopy) PMID:20473289; SPCC794.03delta (deletion, microscopy) PMID:23697806
- arp8: arp8delta (deletion, microscopy) PMID:20473289; arp8delta (deletion, microscopy) PMID:23697806
- wdr83: wdr83delta (deletion, microscopy) PMID:20473289; wdr83delta (deletion, microscopy) PMID:23697806
- cdc18: cdc18delta107 (partial_amino_acid_deletion, Not assayed or wild type, cell growth assay) PMID:9177184; cdc18delta71 (partial_amino_acid_deletion, Not assayed or wild type, cell growth assay) PMID:9177184; cdc18deltaCDK1-6 (amino_acid_mutation, Not assayed or wild type, Western blot assay) PMID:9353247; 2 more
- fpb26 (fructose-2,6-bisphosphate 2-phosphatase): fbp26delta (deletion, microscopy) PMID:20473289; fbp26delta (deletion, microscopy) PMID:23697806
- pet2: pet2delta (deletion, microscopy) PMID:20473289; pet2delta (deletion, microscopy) PMID:23697806
- dpb2: dpb2-d1 (partial_amino_acid_deletion, Not assayed or wild type, cell growth assay) PMID:12925774
- glc8: glc8delta (deletion, microscopy) PMID:20473289; glc8delta (deletion, microscopy) PMID:23697806
- ahk1: ahk1delta (deletion, microscopy) PMID:20473289; ahk1delta (deletion, microscopy) PMID:23697806
- tlc4: tlc4delta (deletion, microscopy) PMID:20473289; tlc4delta (deletion, microscopy) PMID:23697806
- cig2: cig2delta (deletion, microscopy) PMID:20473289; cig2delta (deletion, microscopy) PMID:23697806; cig2delta (deletion, cell growth assay) PMID:16615890; 1 more
- ssl1: ssl1delta (deletion, microscopy) PMID:20473289; ssl1delta (deletion, cell growth assay) PMID:10077189
- gid4: gid4delta (deletion, microscopy) PMID:20473289; gid4delta (deletion, microscopy) PMID:23697806
- alt1: alt1delta (deletion, microscopy) PMID:20473289; alt1delta (deletion, microscopy) PMID:23697806; alt1delta (deletion, cell growth assay) PMID:12618370
- rav2: rav2delta (deletion, microscopy) PMID:20473289; rav2delta (deletion, microscopy) PMID:23697806
- mms2: mms2delta (deletion, microscopy) PMID:20473289; mms2delta (deletion, microscopy) PMID:23697806
- lsc1: lsc1delta (deletion, microscopy) PMID:20473289; lsc1delta (deletion, microscopy) PMID:23697806
- agl1: agl1delta (deletion, microscopy) PMID:20473289; agl1delta (deletion, microscopy) PMID:23697806; agl1delta (deletion, cell growth assay) PMID:27168121
- bis1: bis1delta (deletion, microscopy) PMID:20473289; bis1delta (deletion, microscopy) PMID:23697806; bis1delta (deletion, cell growth assay) PMID:11751918
- rpl6: rpl6delta (deletion, microscopy) PMID:20473289; rpl6delta (deletion, microscopy) PMID:23697806
- SPOM_SPAC644.09: SPAC644.09delta (deletion, microscopy) PMID:20473289; SPAC644.09delta (deletion, microscopy) PMID:23697806
- kae1: kae1delta (deletion, microscopy) PMID:20473289; kae1delta (deletion, microscopy) PMID:23697806
- bub1: bub1delta (deletion, microscopy) PMID:20473289; bub1delta (deletion, microscopy) PMID:23697806; bub1delta (deletion, cell growth assay) PMID:9864354
- pls1: pls1delta (deletion, microscopy) PMID:20473289; pls1delta (deletion, microscopy) PMID:23697806
- rpl2502: rpl2502delta (deletion, microscopy) PMID:20473289; rpl2502delta (deletion, microscopy) PMID:23697806
- vms1 (protein Vms1): vms1delta (deletion, microscopy) PMID:20473289; vms1delta (deletion, microscopy) PMID:23697806
- bcs1: bcs1delta (deletion, microscopy) PMID:20473289; bcs1delta (deletion, microscopy) PMID:23697806
- saw1: saw1delta (deletion, microscopy) PMID:20473289; saw1delta (deletion, microscopy) PMID:23697806
- pof13: pof13delta (deletion, microscopy) PMID:20473289; pof13delta (deletion, microscopy) PMID:23697806; pof13delta (deletion, cell growth assay) PMID:12618370
- rit1: rit1delta (deletion, microscopy) PMID:20473289; rit1delta (deletion, microscopy) PMID:23697806
- SPOM_SPBC16C6.01C: SPBC16C6.01cdelta (deletion, microscopy) PMID:20473289; SPBC16C6.01cdelta (deletion, microscopy) PMID:23697806
- rqt3: rqt3delta (deletion, microscopy) PMID:20473289; rqt3delta (deletion, microscopy) PMID:23697806
- SPOM_SPBC21B10.09 (acetyl-CoA transporter): SPBC21B10.09delta (deletion, microscopy) PMID:20473289; SPBC21B10.09delta (deletion, microscopy) PMID:23697806
- mug150 (protein mug150): mug150delta (deletion, microscopy) PMID:20473289; mug150delta (deletion, microscopy) PMID:23697806
- mde2: mde2delta (deletion, microscopy) PMID:20473289; mde2delta (deletion, microscopy) PMID:23697806
- cox6: cox6delta (deletion, microscopy) PMID:20473289; cox6delta (deletion, microscopy) PMID:23697806
- trz2: trz2+ (wild_type, Overexpression, cell growth assay) PMID:30393157
- rps1802: rps1802delta (deletion, microscopy) PMID:20473289; rps1802delta (deletion, microscopy) PMID:23697806
- rpl702: rpl702delta (deletion, microscopy) PMID:20473289; rpl702delta (deletion, microscopy) PMID:23697806
- vps3: vps3delta (deletion, microscopy) PMID:20473289; vps3delta (deletion, microscopy) PMID:23697806
- pxa1: pxa1delta (deletion, microscopy) PMID:20473289; pxa1delta (deletion, microscopy) PMID:23697806
- rei1: rei1delta (deletion, microscopy) PMID:20473289; rei1delta (deletion, microscopy) PMID:23697806
- alp13: alp13delta (deletion, microscopy) PMID:20473289; alp13delta (deletion, microscopy) PMID:23697806
- SPOM_SPBC1773.16C: SPBC1773.16cdelta (deletion, microscopy) PMID:20473289; SPBC1773.16cdelta (deletion, microscopy) PMID:23697806
- SPOM_SPBC106.03: SPBC106.03delta (deletion, microscopy) PMID:20473289; SPBC106.03delta (deletion, microscopy) PMID:23697806; SPBC106.03delta (deletion, cell growth assay) PMID:12618370
- SPOM_SPAC750.07C: SPAC750.07cdelta (deletion, microscopy) PMID:20473289; SPAC750.07cdelta (deletion, microscopy) PMID:23697806
- SPOM_SPAC12B10.01C: hul6delta (deletion, microscopy) PMID:20473289; hul6delta (deletion, microscopy) PMID:23697806
- SPOM_SPAC8E11.04C: pah1delta (deletion, microscopy) PMID:20473289; pah1delta (deletion, microscopy) PMID:23697806
- SPOM_SPCC1795.12C: SPCC1795.12cdelta (deletion, microscopy) PMID:20473289; SPCC1795.12cdelta (deletion, microscopy) PMID:23697806
- rps1101: rps1101delta (deletion, microscopy) PMID:20473289; rps1101delta (deletion, microscopy) PMID:23697806
- SPOM_SPAC2E12.03C: SPAC2E12.03cdelta (deletion, microscopy) PMID:20473289; SPAC2E12.03cdelta (deletion, microscopy) PMID:23697806
- SPOM_SPAC22H10.02: SPAC22H10.02delta (deletion, microscopy) PMID:20473289; SPAC22H10.02delta (deletion, microscopy) PMID:23697806
- lsb6: lsb6delta (deletion, microscopy) PMID:20473289; lsb6delta (deletion, microscopy) PMID:23697806
- spp2: spp2-9 (unknown, Not assayed or wild type, cell growth assay) PMID:11027257; spp2-8 (unknown, Not assayed or wild type, cell growth assay) PMID:11027257
- SPOM_SPBC19C2.10: SPBC19C2.10delta (deletion, microscopy) PMID:20473289; SPBC19C2.10delta (deletion, microscopy) PMID:23697806
- dre2: dre2delta (deletion, microscopy) PMID:20473289; dre2delta (deletion, microscopy) PMID:23697806
- rpn1302: rpn1302delta (deletion, microscopy) PMID:20473289; rpn1302delta (deletion, microscopy) PMID:23697806
- eft202: eft202delta (deletion, microscopy) PMID:20473289; eft202delta (deletion, microscopy) PMID:23697806
- ssb1: ssb1-R46E (amino_acid_mutation, Not assayed or wild type, cell growth assay) PMID:37200372
- yip3: yip3delta (deletion, microscopy) PMID:20473289; yip3delta (deletion, microscopy) PMID:23697806
- ani1: ani1delta (deletion, microscopy) PMID:20473289; ani1delta (deletion, microscopy) PMID:23697806; ani1delta (deletion, cell growth assay) PMID:15797925
- nxt3: nxt3delta (deletion, microscopy) PMID:20473289; nxt3delta (deletion, microscopy) PMID:23697806
- tah18: tah18delta (deletion, microscopy) PMID:20473289; tah18delta (deletion, microscopy) PMID:23697806
- vma1: vma1delta (deletion, cell growth assay) PMID:23521895
- SPOM_SPBC1773.03C: SPBC1773.03cdelta (deletion, microscopy) PMID:20473289; SPBC1773.03cdelta (deletion, microscopy) PMID:23697806
- vps15: vps15delta (deletion, microscopy) PMID:20473289; vps15delta (deletion, microscopy) PMID:23697806
- SPOM_SPCC4G3.03: SPCC4G3.03delta (deletion, microscopy) PMID:20473289; SPCC4G3.03delta (deletion, microscopy) PMID:23697806; SPCC4G3.03delta (deletion, cell growth assay) PMID:27168121
- SPOM_SPBC2A9.13: SPBC2A9.13delta (deletion, microscopy) PMID:20473289; SPBC2A9.13delta (deletion, microscopy) PMID:23697806
- asr1: asr1delta (deletion, microscopy) PMID:20473289; asr1delta (deletion, microscopy) PMID:23697806
- mtl3: mtl3delta (deletion, microscopy) PMID:20473289; mtl3delta (deletion, microscopy) PMID:23697806
- pfd3: pfd3delta (deletion, microscopy) PMID:20473289; pfd3delta (deletion, microscopy) PMID:23697806
- SPOM_SPBC651.04: SPBC651.04delta (deletion, microscopy) PMID:20473289; SPBC651.04delta (deletion, microscopy) PMID:23697806; SPBC651.04delta (deletion, cell growth assay) PMID:16615890
- mub1: mub1delta (deletion, microscopy) PMID:20473289; mub1delta (deletion, microscopy) PMID:23697806
- SPOM_SPCC757.11C: SPCC757.11cdelta (deletion, microscopy) PMID:20473289; SPCC757.11cdelta (deletion, microscopy) PMID:23697806
- crb2: crb2delta (deletion, microscopy) PMID:20473289; crb2delta (deletion, microscopy) PMID:23697806; crb2delta (deletion, cell growth assay) PMID:26368543
- pom2 (DYRK family protein kinase Pom2): pom2delta (deletion, microscopy) PMID:20473289; pom2delta (deletion, microscopy) PMID:23697806
- SPOM_SPCC1672.11C: SPCC1672.11cdelta (deletion, microscopy) PMID:20473289; SPCC1672.11cdelta (deletion, microscopy) PMID:23697806
- ypt7: ypt7delta (deletion, microscopy) PMID:20473289; ypt7delta (deletion, microscopy) PMID:23697806
- SPOM_SPAC2F3.18C: SPAC2F3.18cdelta (deletion, microscopy) PMID:20473289; SPAC2F3.18cdelta (deletion, microscopy) PMID:23697806
- sft1: sft1delta (deletion, microscopy) PMID:20473289; sft1delta (deletion, microscopy) PMID:23697806
- SPOM_SPBC16A3.14: SPBC16A3.14delta (deletion, microscopy) PMID:20473289; SPBC16A3.14delta (deletion, microscopy) PMID:23697806
- shk1: shk1+ (wild_type, Knockdown, cell growth assay) PMID:8846783; shk1+ (wild_type, Overexpression, cell growth assay) PMID:8846783; shk1-deltaN276 (partial_amino_acid_deletion, Not assayed or wild type, cell growth assay) PMID:9660818; 3 more
- SPOM_SPCC737.07C: SPCC737.07cdelta (deletion, microscopy) PMID:20473289; SPCC737.07cdelta (deletion, microscopy) PMID:23697806
- cut8: cut8delta (deletion, microscopy) PMID:23697806; cut8delta (deletion, cell growth assay) PMID:11084332; cut8+ (wild_type, Overexpression, cell growth assay) PMID:8065367
- SPOM_SPBC8E4.03: agm3delta (deletion, microscopy) PMID:20473289; agm3delta (deletion, microscopy) PMID:23697806
- ppk6: ppk6delta (deletion, microscopy) PMID:20473289; ppk6delta (deletion, microscopy) PMID:23697806
- osh2: osh2delta (deletion, microscopy) PMID:20473289; osh2delta (deletion, microscopy) PMID:23697806; osh2delta (deletion, cell growth assay) PMID:15797925
- arg5: arg5delta (deletion, microscopy) PMID:20473289; arg5delta (deletion, microscopy) PMID:23697806
- SPOM_SPAP27G11.16: SPAP27G11.16delta (deletion, microscopy) PMID:20473289; SPAP27G11.16delta (deletion, microscopy) PMID:23697806
- dsd1: dsd1delta (deletion, microscopy) PMID:20473289; dsd1delta (deletion, microscopy) PMID:23697806; dsd1delta (deletion, cell growth assay) PMID:12633877
- puf5: puf5delta (deletion, microscopy) PMID:20473289; puf5delta (deletion, microscopy) PMID:23697806
- arp6: arp6delta (deletion, microscopy) PMID:20473289; arp6delta (deletion, microscopy) PMID:23697806
- SPOM_SPAC8E11.06: SPAC8E11.06delta (deletion, microscopy) PMID:20473289; SPAC8E11.06delta (deletion, microscopy) PMID:23697806
- gcn5 (SAGA complex histone acetyltransferase catalytic subunit Gcn5): gcn5delta (deletion, microscopy) PMID:20473289; gcn5delta (deletion, microscopy) PMID:23697806; gcn5delta (deletion, cell growth assay) PMID:21642955
- cyt2 (cytochrome c1 heme lyase): cyt2delta (deletion, microscopy) PMID:20473289; cyt2delta (deletion, microscopy) PMID:23697806
- SPOM_SPBC56F2.05C: SPBC56F2.05cdelta (deletion, microscopy) PMID:20473289; SPBC56F2.05cdelta (deletion, microscopy) PMID:23697806
- tda3: btn3delta (deletion, microscopy) PMID:20473289; btn3delta (deletion, microscopy) PMID:23697806
- cdc1: cdc1-E4 (amino_acid_insertion, Not assayed or wild type, cell growth assay) PMID:19686603; cdc1-A6 (amino_acid_mutation, Overexpression, cell growth assay) PMID:19686603; cdc1-J4 (amino_acid_insertion, Overexpression, cell growth assay) PMID:19686603; 34 more
- SPOM_SPBC1348.01: SPBC1348.01delta (deletion, microscopy) PMID:20473289; SPBC1348.01delta (deletion, microscopy) PMID:23697806
- cul3: cul3delta (deletion, microscopy) PMID:20473289; cul3delta (deletion, microscopy) PMID:23697806
- SPOM_SPBCPT2R1.04C: SPBCPT2R1.04cdelta (deletion, microscopy) PMID:20473289; SPBCPT2R1.04cdelta (deletion, microscopy) PMID:23697806
- brl2: brl2delta (deletion, microscopy) PMID:20473289; brl2delta (deletion, microscopy) PMID:23697806
- bop1: bop1delta (deletion, microscopy) PMID:20473289; bop1delta (deletion, microscopy) PMID:23697806
- rpl4302: rpl4302delta (deletion, microscopy) PMID:20473289; rpl4302delta (deletion, microscopy) PMID:23697806
- SPOM_SPAC1B3.02C (Elf1 family transcription elongation factor): SPAC1B3.02cdelta (deletion, microscopy) PMID:20473289; SPAC1B3.02cdelta (deletion, microscopy) PMID:23697806
- nts1: nts1delta (deletion, microscopy) PMID:20473289; nts1delta (deletion, microscopy) PMID:23697806
- rrp8: rrp8delta (deletion, microscopy) PMID:20473289; rrp8delta (deletion, microscopy) PMID:23697806
- SPOM_SPAC19B12.07C: SPAC19B12.07cdelta (deletion, microscopy) PMID:20473289; SPAC19B12.07cdelta (deletion, microscopy) PMID:23697806
- bsd1: bsd1delta (deletion, microscopy) PMID:20473289; bsd1delta (deletion, microscopy) PMID:23697806; bsd1delta (deletion, cell growth assay) PMID:27168121
- iah1: iah1delta (deletion, microscopy) PMID:20473289; iah1delta (deletion, microscopy) PMID:23697806
- pho4 (thiamine-repressible acid phosphatase Pho4): pho4delta (deletion, microscopy) PMID:20473289; pho4delta (deletion, microscopy) PMID:23697806; pho4delta (deletion, cell growth assay) PMID:12618370
- arc1: sop2-1 (amino_acid_mutation, Not assayed or wild type, cell growth assay) PMID:8978670
- rpl1702: rpl1702delta (deletion, microscopy) PMID:20473289; rpl1702delta (deletion, microscopy) PMID:23697806
- ucp8: ucp8delta (deletion, microscopy) PMID:20473289; ucp8delta (deletion, microscopy) PMID:23697806
- cdc8: cdc8-C7 (unknown, Not assayed or wild type, cell growth assay) PMID:9649519; cdc8-A7 (unknown, Not assayed or wild type, cell growth assay) PMID:9649519; cdc8-E3 (unknown, Not assayed or wild type, cell growth assay) PMID:9649519; 1 more
- rps23: rps23delta (deletion, microscopy) PMID:20473289; rps23delta (deletion, microscopy) PMID:23697806
- ent3: ent3delta (deletion, microscopy) PMID:20473289; ent3delta (deletion, microscopy) PMID:23697806
- sgo2 (shugoshin Sgo2): sgo2delta (deletion, microscopy) PMID:20473289; sgo2delta (deletion, microscopy) PMID:23697806; sgo2delta (deletion, cell growth assay) PMID:14730319
- bfr1: bfr1delta (deletion, microscopy) PMID:20473289; bfr1delta (deletion, microscopy) PMID:23697806; bfr1delta (deletion, cell growth assay) PMID:16849797
- SPOM_SPAC29B12.14C: SPAC29B12.14cdelta (deletion, microscopy) PMID:20473289; SPAC29B12.14cdelta (deletion, microscopy) PMID:23697806
- SPOM_SPAC1B3.15C (vitamin H transporter): SPAC1B3.15cdelta (deletion, microscopy) PMID:20473289; SPAC1B3.15cdelta (deletion, microscopy) PMID:23697806
- tgs1: tgs1delta (deletion, cell growth assay) PMID:17284461
- gyp1: gyp1delta (deletion, microscopy) PMID:20473289; gyp1delta (deletion, microscopy) PMID:23697806
- get4 (protein Get4): get4delta (deletion, microscopy) PMID:20473289; get4delta (deletion, microscopy) PMID:23697806
- pvg2: pvg2delta (deletion, microscopy) PMID:20473289; pvg2delta (deletion, microscopy) PMID:23697806; pvg2delta (deletion, cell growth assay) PMID:16615890
- snu4: prp13-1 (nucleotide_mutation, Not assayed or wild type, cell growth assay) PMID:20018856; snu4-5 (nucleotide_mutation, Not assayed or wild type, cell growth assay) PMID:1441744
- cki3: cki3delta (deletion, microscopy) PMID:20473289; cki3delta (deletion, microscopy) PMID:23697806; cki3delta (deletion, cell growth assay) PMID:9651503
- chs2 (chitin synthase-like protein 2): chs2delta (deletion, microscopy) PMID:20473289; chs2delta (deletion, microscopy) PMID:23697806; chs2delta (deletion, cell growth assay) PMID:15277753
- ufd2: ufd2delta (deletion, microscopy) PMID:20473289; ufd2delta (deletion, microscopy) PMID:23697806
- elp2: elp2delta (deletion, microscopy) PMID:20473289; elp2delta (deletion, microscopy) PMID:23697806
- tho4: tho4delta (deletion, microscopy) PMID:20473289; tho4delta (deletion, microscopy) PMID:23697806
- ppk31: ppk31delta (deletion, microscopy) PMID:20473289; ppk31delta (deletion, microscopy) PMID:23697806
- leu2: leu2delta (deletion, microscopy) PMID:20473289; leu2delta (deletion, microscopy) PMID:23697806
- gdh2: gdh2delta (deletion, microscopy) PMID:20473289; gdh2delta (deletion, microscopy) PMID:23697806
- dpb4 (DNA polymerase epsilon subunit Dpb4): dpb4delta (deletion, microscopy) PMID:20473289; dpb4delta (deletion, microscopy) PMID:23697806; dpb4delta (deletion, cell growth assay) PMID:29109278; 1 more
- mic19: mic19delta (deletion, microscopy) PMID:20473289; mic19delta (deletion, microscopy) PMID:23697806
- irc20: irc20delta (deletion, microscopy) PMID:20473289; irc20delta (deletion, microscopy) PMID:23697806
- srw1: srw1delta (deletion, microscopy) PMID:20473289; srw1delta (deletion, microscopy) PMID:23697806; srw1delta (deletion, cell growth assay) PMID:27168121
- spt3: spt3delta (deletion, microscopy) PMID:20473289; spt3delta (deletion, cell growth assay) PMID:21642955
- msp1: msp1delta (deletion, microscopy) PMID:23697806
- cid13: cid13delta (deletion, microscopy) PMID:20473289; cid13delta (deletion, microscopy) PMID:23697806; cid13delta (deletion, cell growth assay) PMID:27168121
- pam17: pam17delta (deletion, microscopy) PMID:20473289; pam17delta (deletion, microscopy) PMID:23697806
- SPOM_SPBC1105.13C: SPBC1105.13cdelta (deletion, microscopy) PMID:20473289; SPBC1105.13cdelta (deletion, microscopy) PMID:23697806
- SPOM_SPAC13G6.13 (uncharacterized protein): SPAC13G6.13delta (deletion, microscopy) PMID:20473289; SPAC13G6.13delta (deletion, microscopy) PMID:23697806
- gst3: gst3delta (deletion, microscopy) PMID:20473289; gst3delta (deletion, microscopy) PMID:23697806
- erv14: erv14delta (deletion, microscopy) PMID:20473289; erv14delta (deletion, microscopy) PMID:23697806
- ppk1: ppk1delta (deletion, microscopy) PMID:20473289; ppk1delta (deletion, microscopy) PMID:23697806
- rsc1: rsc1delta (deletion, microscopy) PMID:20473289; rsc1delta (deletion, microscopy) PMID:23697806; rsc1delta (deletion, cell growth assay) PMID:18622392
- vps24: vps24delta (deletion, microscopy) PMID:20473289; vps24delta (deletion, microscopy) PMID:23697806
- atp3: atp3delta (deletion, microscopy) PMID:20473289; atp3delta (deletion, microscopy) PMID:23697806
- mug130: mug130delta (deletion, microscopy) PMID:20473289; mug130delta (deletion, microscopy) PMID:23697806
- SPOM_SPBPB10D8.07C: ssu4delta (deletion, microscopy) PMID:20473289; ssu4delta (deletion, microscopy) PMID:23697806
- cwf19: cwf19delta (deletion, microscopy) PMID:20473289; cwf19delta (deletion, cell growth assay) PMID:20519959; cwf19delta (deletion, microscopy) PMID:23697806
- mei2: mei2delta (deletion, microscopy) PMID:20473289; mei2delta (deletion, microscopy) PMID:23697806; mei2+ (wild_type, Overexpression, cell growth assay) PMID:9062192; 1 more
- caf1: caf1delta (deletion, microscopy) PMID:20473289; caf1delta (deletion, microscopy) PMID:23697806
- pxp2: pxp2delta (deletion, microscopy) PMID:20473289; pxp2delta (deletion, microscopy) PMID:23697806
- ppk27: ppk27delta (deletion, microscopy) PMID:20473289; ppk27delta (deletion, microscopy) PMID:23697806
- srp40: srp40delta (deletion, microscopy) PMID:20473289; srp40delta (deletion, microscopy) PMID:23697806
- rpl1901: rpl1901delta (deletion, microscopy) PMID:20473289; rpl1901delta (deletion, microscopy) PMID:23697806
- bmt2: bmt2delta (deletion, microscopy) PMID:20473289; bmt2delta (deletion, microscopy) PMID:23697806
- ppr10: ppr10delta (deletion, microscopy) PMID:20473289; ppr10delta (deletion, microscopy) PMID:23697806
- spe1: spe1delta (deletion, microscopy) PMID:20473289; spe1delta (deletion, microscopy) PMID:23697806
- eki1: eki1delta (deletion, microscopy) PMID:20473289; eki1delta (deletion, microscopy) PMID:23697806
- yea4: yea4delta (deletion, microscopy) PMID:20473289; yea4delta (deletion, microscopy) PMID:23697806
- cox18 (protein Cox18): cox18delta (deletion, microscopy) PMID:20473289; cox18delta (deletion, microscopy) PMID:23697806; cox18delta (deletion, cell growth assay) PMID:27168121
- emc4: emc4delta (deletion, microscopy) PMID:20473289; emc4delta (deletion, microscopy) PMID:23697806
- gst2: gst2delta (deletion, microscopy) PMID:20473289; gst2delta (deletion, microscopy) PMID:23697806
- SPOM_SPAC15E1.02C (uncharacterized protein): SPAC15E1.02cdelta (deletion, microscopy) PMID:20473289; SPAC15E1.02cdelta (deletion, microscopy) PMID:23697806
- gas5: gas5delta (deletion, microscopy) PMID:20473289; gas5delta (deletion, microscopy) PMID:23697806; gas5delta (deletion, cell growth assay) PMID:21124977
- SPOM_SPCC757.05C: dug2delta (deletion, microscopy) PMID:20473289; dug2delta (deletion, microscopy) PMID:23697806
- SPOM_SPBC16G5.17: SPBC16G5.17delta (deletion, microscopy) PMID:20473289; SPBC16G5.17delta (deletion, microscopy) PMID:23697806
- hob2: hob2delta (deletion, microscopy) PMID:20473289; hob2delta (deletion, microscopy) PMID:23697806
- dms1: dms1delta (deletion, microscopy) PMID:20473289; dms1delta (deletion, microscopy) PMID:23697806
- tom6: tom6delta (deletion, microscopy) PMID:23697806
- atp23: atp23delta (deletion, microscopy) PMID:20473289; atp23delta (deletion, microscopy) PMID:23697806
- pkp1: pkp1delta (deletion, microscopy) PMID:20473289; pkp1delta (deletion, microscopy) PMID:23697806
- cwf29 (RNA-binding protein Cwf29): cwf29delta (deletion, microscopy) PMID:20473289; cwf29delta (deletion, microscopy) PMID:23697806
- nod1: nod1delta (deletion, microscopy) PMID:20473289; nod1delta (deletion, microscopy) PMID:23697806; nod1delta (deletion, microscopy) PMID:23349808
- rad51: rad51delta (deletion, microscopy) PMID:20473289; rad51delta (deletion, microscopy) PMID:23697806; rad51delta (deletion, cell growth assay) PMID:12724426
- SPOM_SPAC22A12.14C: SPAC22A12.14cdelta (deletion, microscopy) PMID:20473289; SPAC22A12.14cdelta (deletion, microscopy) PMID:23697806
- atg16: atg16delta (deletion, microscopy) PMID:20473289; atg16delta (deletion, microscopy) PMID:23697806
- rps1002: rps1002delta (deletion, microscopy) PMID:20473289; rps1002delta (deletion, microscopy) PMID:23697806
- nbs1: nbs1delta (deletion, microscopy) PMID:20473289; nbs1delta (deletion, microscopy) PMID:23697806
- rps1201: rps1201delta (deletion, microscopy) PMID:20473289; rps1201delta (deletion, microscopy) PMID:23697806
- dss1: dss1delta (deletion, microscopy) PMID:20473289; dss1delta (deletion, microscopy) PMID:23697806; dss1delta (deletion, cell growth assay) PMID:15990877
- mmd1: mmd1delta (deletion, microscopy) PMID:20473289; mmd1delta (deletion, microscopy) PMID:23697806
- atg12: atg12delta (deletion, microscopy) PMID:20473289; atg12delta (deletion, microscopy) PMID:23697806
- crn1: crn1delta (deletion, microscopy) PMID:20473289; crn1delta (deletion, microscopy) PMID:23697806
- SPOM_SPCC320.06: SPCC320.06delta (deletion, microscopy) PMID:20473289; SPCC320.06delta (deletion, microscopy) PMID:23697806
- knh4: knh4delta (deletion, microscopy) PMID:20473289; knh4delta (deletion, microscopy) PMID:23697806
- gyp51: gyp51delta (deletion, microscopy) PMID:20473289; gyp51delta (deletion, microscopy) PMID:23697806
- uri1: uri1delta (deletion, microscopy) PMID:20473289; uri1delta (deletion, microscopy) PMID:23697806
- ted1: ted1delta (deletion, microscopy) PMID:20473289; ted1delta (deletion, microscopy) PMID:23697806
- rps2302: rps2302delta (deletion, microscopy) PMID:20473289; rps2302delta (deletion, microscopy) PMID:23697806
- rer1: rer1delta (deletion, microscopy) PMID:20473289; rer1delta (deletion, microscopy) PMID:23697806
- SPOM_SPAC1705.02: SPAC1705.02delta (deletion, microscopy) PMID:20473289; SPAC1705.02delta (deletion, microscopy) PMID:23697806
- tlh2: tlh2delta (deletion, microscopy) PMID:20473289; tlh2delta (deletion, microscopy) PMID:23697806
- tdp1: tdp1delta (deletion, microscopy) PMID:20473289; tdp1delta (deletion, microscopy) PMID:23697806
- hul5: hul5delta (deletion, microscopy) PMID:20473289; hul5delta (deletion, microscopy) PMID:23697806
- cpc2: cpc2delta (deletion, microscopy) PMID:20473289; cpc2delta (deletion, microscopy) PMID:23697806; cpc2delta (deletion, cell growth assay) PMID:15277777
- lsd1: lsd1delta (deletion, microscopy) PMID:20473289; lsd1delta (deletion, microscopy) PMID:23697806
- mbx2: mbx2delta (deletion, microscopy) PMID:20473289; mbx2delta (deletion, microscopy) PMID:23697806
- rfc2: rfc2-S1 (amino_acid_mutation, Overexpression, cell growth assay) PMID:19664060; rfc2-K26b (amino_acid_insertion, Overexpression, cell growth assay) PMID:19664060; rfc2-S5 (amino_acid_mutation, Not assayed or wild type, cell growth assay) PMID:19664060; 62 more
- get1: get1delta (deletion, microscopy) PMID:20473289; get1delta (deletion, microscopy) PMID:23697806
- rpl1601: rpl1601delta (deletion, microscopy) PMID:20473289; rpl1601delta (deletion, microscopy) PMID:23697806
- meu18: meu18delta (deletion, microscopy) PMID:20473289; meu18delta (deletion, microscopy) PMID:23697806
- trm9: trm9delta (deletion, microscopy) PMID:20473289; trm9delta (deletion, microscopy) PMID:23697806
- ast1: ast1delta (deletion, microscopy) PMID:20473289; ast1delta (deletion, microscopy) PMID:23697806
- fkh1: fkh1delta (deletion, microscopy) PMID:20473289; fkh1delta (deletion, microscopy) PMID:23697806
- hos2: hos2delta (deletion, microscopy) PMID:20473289; hos2delta (deletion, microscopy) PMID:23697806; hos2delta (deletion, cell growth assay) PMID:9781677
- cta3: cta3delta (deletion, microscopy) PMID:20473289; cta3delta (deletion, microscopy) PMID:23697806; cta3delta (deletion, cell growth assay) PMID:10428498; 1 more
- SPOM_SPBC19G7.04: SPBC19G7.04delta (deletion, microscopy) PMID:20473289; SPBC19G7.04delta (deletion, microscopy) PMID:23697806
- icl1: icl1delta (deletion, microscopy) PMID:20473289; icl1delta (deletion, microscopy) PMID:23697806
- ucp6: ucp6delta (deletion, microscopy) PMID:20473289; ucp6delta (deletion, microscopy) PMID:23697806
- rpl1001: rpl1001delta (deletion, microscopy) PMID:20473289; rpl1001delta (deletion, microscopy) PMID:23697806
- rpl501: rpl501delta (deletion, microscopy) PMID:20473289; rpl501delta (deletion, microscopy) PMID:23697806
- knh2: knh2delta (deletion, microscopy) PMID:20473289; knh2delta (deletion, microscopy) PMID:23697806
- rgp1: rgp1delta (deletion, microscopy) PMID:20473289; rgp1delta (deletion, microscopy) PMID:23697806
- ptr2: ptr2delta (deletion, microscopy) PMID:20473289; ptr2delta (deletion, microscopy) PMID:23697806
- gas2: gas2delta (deletion, microscopy) PMID:20473289; gas2delta (deletion, microscopy) PMID:23697806; gas2delta (deletion, cell growth assay) PMID:21124977
- blt1: blt1delta (deletion, microscopy) PMID:20473289; blt1delta (deletion, microscopy) PMID:23697806; blt1delta (deletion, cell growth assay) PMID:27168121
- sod2: sod2delta (deletion, microscopy) PMID:20473289; sod2delta (deletion, microscopy) PMID:23697806; sod2delta (deletion, cell growth assay) PMID:11350071
- ubc11: ubc11-P93L (amino_acid_mutation, Not assayed or wild type, cell growth assay) PMID:23442800
- set11: set11delta (deletion, microscopy) PMID:20473289; set11delta (deletion, microscopy) PMID:23697806
- aha1: aha1delta (deletion, microscopy) PMID:20473289; aha1delta (deletion, microscopy) PMID:23697806
- SPOM_SPCC613.03 (calcium ion binding protein): ssp120delta (deletion, microscopy) PMID:20473289; ssp120delta (deletion, microscopy) PMID:23697806
- mid1: mid1-42 (unknown, Not assayed or wild type, cell growth assay) PMID:9649519; mid1-DC1 (unknown, Not assayed or wild type, cell growth assay) PMID:9649519; mid1-18 (amino_acid_mutation, Not assayed or wild type, cell growth assay) PMID:9649519; 6 more
- SPOM_SPAC57A7.07C: mht1delta (deletion, microscopy) PMID:20473289; mht1delta (deletion, microscopy) PMID:23697806
- trr1 (thioredoxin reductase Trr1): trr1delta (deletion, microscopy) PMID:20473289; trr1delta (deletion, microscopy) PMID:23697806; trr1delta (deletion, cell growth assay) PMID:9894913
- ggt2: ggt2delta (deletion, microscopy) PMID:20473289; ggt2delta (deletion, microscopy) PMID:23697806
- sst4: sst4delta (deletion, microscopy) PMID:20473289; sst4delta (deletion, microscopy) PMID:23697806
- arx1: arx1delta (deletion, microscopy) PMID:20473289; arx1delta (deletion, microscopy) PMID:23697806
